long-chain fatty acyl-CoA binding
Macaca mulatta, Gene Ontology annotations

Binding to a long-chain fatty acyl-CoA, any derivative of coenzyme A in which the sulfhydryl group is in a thioester linkage with a long-chain fatty-acyl group. A long-chain fatty acid has an aliphatic tail containing 13 to 22 carbons.

Identifier: GO:0036042
Synonyms: long-chain fatty acyl-coenyme A binding
Parent terms: is a fatty-acyl-CoA binding
Aspect: molecular function
Evidence codes: IEA electronic annotation

Genes annotated directly (3):
- ACOT7 (acyl-CoA thioesterase 7): enables, IEA
- PNPLA3 (patatin like phospholipase domain containing 3): enables, IEA
- SCP2 (sterol carrier protein 2): enables, IEA
